Koolen de Vries syndrome
Homo sapiens, Enrichr library Jensen DISEASES

Set type: genes associated with a disease
Resource: http://diseases.jensenlab.org/

Genes (13):
KAT8, LRRC37A3, STH, PBX2, CRHR1, MAPT, GRHL3, TAOK3, SLC9A2, SLC9A4, PRDM9, KANSL1, LRRC37A
